# Familial Hypercholesterolemia due to Ligand-Defective Apolipoprotein B

Organism: Rattus norvegicus
Source: Rat Genome Database disease ontology annotations
Evidence codes: ISO sequence orthology

Genes annotated directly (1):
- Apob (apolipoprotein B): ISO from ClinVar PMID:1431583

Identifier: DOID:9000699
Synonyms: apolipoprotein B 100, familial defective; Apolipoprotein B 100, Familial Ligand Defective; hypercholesterolemia due to arg3500 mutation of Apo B-100
Parent terms: is a familial hypercholesterolemia
